# erythropoietin signaling pathway

Organism: Homo sapiens
Source: Rat Genome Database Pathway Ontology annotations
Evidence codes: EXP inferred from experiment

Erythropoietin (EPO) signaling is crucial for the production of blood cell or erythropoiesis and also plays important roles in wound healing and responses to neural injury. EPO is a glycoprotein hormone and also a cytokine whose receptor belongs to type I cytokine receptor. The pathway engages the Jak-Stat intracellular cascade.

Genes annotated directly: EXP from PID (34):
INPP5D, EPO, TRPC6, STAT1, GAB1, EPOR, PLCG1, PTPN11, GRB2, MAPK8, VAV2, TEC, PLCG2, CBL, SOCS3, BCL2L1, IRS2, RAPGEF1, JAK2, MAPK14, RAP1A, PIK3R1, LYN, NFKB1, SH2B3,
PTPN6, SHC1, BCL2, CRKL, HRAS, STAT5A, SOS1, STAT5B, BTK

Identifier: PW:0000987
Synonyms: EPO signaling pathway
Parent terms: is a peptide and protein hormone signaling pathway; is a cytokine mediated signaling pathway
